DEPP1 (Homo sapiens): relations recorded in curated interaction databases

DEPP1 interacts with CCDC85B (IntAct/BioGRID/HPRD) [PMID 16189514]; CCNDBP1 (IntAct) [PMID 31515488]; HNF4A (BIND) [PMID 14988562]; KRT15 (IntAct/BioGRID/HPRD) [PMID 16189514]; KRT19 (IntAct/BioGRID/HPRD) [PMID 16189514]; LDOC1 (IntAct) [PMID 31515488]; MYCBP (IntAct) [PMID 17353931]; PLSCR1 (IntAct/BioGRID/HPRD) [PMID 16189514]; QKI (IntAct/BioGRID/HPRD) [PMID 16713569]; TRIM23 (IntAct/BioGRID) [PMID 19060904]; USHBP1 (IntAct/BioGRID/HPRD) [PMID 16189514].